Organism: Mus musculus
Source: Enrichr library MGI Mammalian Phenotype 2017
Set type: genes associated with a phenotype

Genes (47):
Aicda, Atp11c, Bach2, Batf, Bst1, Ccr6, Cd19, Cd40, Cd40lg, Cd79b, Cd83, Cyp7b1, Dll1, Gcnt3, Hoxc4, Icosl, Ifng, Igha, Ighm, Il21r, Il23a, Il5ra, Il6, Il6st, Rif1,
Lig4, Ltb, Madcam1, Map3k14, Nfkb1, Nfkb2, Nfkbia, Parp14, Pax5, Pik3cd, Pou2af1, Rag2, Rela, Sh3bp2, Sharpin, Sppl2a, St6galnac2, Stat6, Tnf, Tnfrsf13b, Tnfsf13, Usp12

Gene set: MP:0001807 decreased IgA level
